Disease: Hyperuricemia without signs of inflammatory arthritis and tophaceous disease
Species: Homo sapiens
Database: DisGeNET, all sources
UMLS: C0348944
Class: Disease or Syndrome

Score below 0.1, mostly text-mined (9):
IL6, CXCL8, KLRK1, SLC40A1, SLC22A12, MIR155, MIR223, MIR451A, KLRC4-KLRK1
